Organism: Homo sapiens
Source: Harmonizome dataset Pathway Commons Protein-Protein Interactions
Set type: interacting protein
Association: protein-protein associations from low-throughput or high-throughput protein-protein interaction data
Measurement: association by data aggregation

Genes (88):
AHNAK, ANO5, ANXA1, AP1B1, AP2A1, AP2A2, AP2B1, AP2M1, AP2S1, APOB, ARMC8, ATN1, ATP2A2, ATP2B4, ATP5F1A, ATRAID, ATXN7, BAIAP2, CACNA1A, CANX, CDH1, COL17A1, CSTA, CTNNA1, CTNNA2,
CTNNB1, CTNND1, DBR1, DNAJB11, DNTTIP2, EEF1A1, EGFR, EIF4B, EIF5B, ERBB2, ERRFI1, FABP5, GFI1B, GGCT, GPS1, GRB2, GSTT1, H1-10, H2AC1, H4C6, HLA-A, HNRNPH1, HSPA1L, HSPA2, HSPA5,
HSPA8, HSPA9, HSPB1, ITGB4, MET, MMP14, NEXN, NOL10, PHLDA1, PLCG1, PPP4R3A, PTPRD, PTPRF, RBM25, RPL17, RPS15, RPS18, RPS26P11, RPS4X, SERAC1, SERPINB4, SFN, SFPQ, SGPL1, SHC1,
SLC3A2, SLC7A5, SLTM, SPRR1A, SSRP1, SUSD1, TUBA1A, TUFM, UBASH3B, UBE4B, VPS13A, XRN2, YTHDF1

Set: NELL1
NEL-like 1 (chicken). This gene encodes a cytoplasmic protein that contains epidermal growth factor (EGF)-like repeats. The encoded heterotrimeric protein may be involved in cell growth regulation and differentiation. A similar protein in rodents is involved in craniosynostosis. Alternative splicing results in multiple transcript variants. [provided by RefSeq, Dec 2013] (NCBI Entrez Gene Database, 4745)
Link: http://www.ncbi.nlm.nih.gov/gene/4745
